Gene set: Retinal Pigment Epithelium Atrophy
Species: Homo sapiens
Database: Harmonizome dataset DisGeNET Gene-Disease Associations
Description: acquired diminution of the size of the epithelial layer of the retina composed of cells containing pigment granules, associated with wasting as from death and reabsorbtion of cells, diminished cellular proliferation, decreased cellular volume, pressure, ischemia, malnutrition, reduced function or malfunction, or hormonal changes (Mammalian Phenotype Ontology, MP_0005548)
Link: https://www.disgenet.org/browser/0/1/0/C1720251
Set type: disease
Association: gene-disease associations curated from genetic association studies
Measurement: genetic association by data aggregation from genome-wide association and other genetic association studies

Genes (7):
- PLXNA2 (plexin A2)
- ARMS2 (age-related maculopathy susceptibility 2)
- ABCA4 (ATP binding cassette subfamily A member 4)
- CFH (complement factor H)
- MFRP (membrane frizzled-related protein)
- RPE (ribulose-5-phosphate-3-epimerase)
- HTRA1 (HtrA serine peptidase 1)
